microRNA set: CEP68
Species: Homo sapiens
Database: miEAA, miRTarBase mature

microRNAs (10):
- hsa-miR-548k
- hsa-miR-3606-3p
- hsa-miR-520g-3p
- hsa-miR-3973
- hsa-miR-548av-5p
- hsa-miR-513a-3p
- hsa-miR-520h
- hsa-miR-8054
- hsa-miR-29c-3p
- hsa-miR-513c-3p
